Organism: Homo sapiens
Source: Probes & Drugs

Targets (12):
- AMPC: biochemical pActivity 5.4
- HPGD (15-hydroxyprostaglandin dehydrogenase): biochemical pActivity 4.65
- HSD17B10 (hydroxysteroid 17-beta dehydrogenase 10): biochemical pActivity 4.55
- HTT (huntingtin): biochemical pActivity 4.65
- KDM4E (lysine demethylase 4E): biochemical pActivity 4.55
- LEF: biochemical pActivity 4.5
- NPC1 (NPC intracellular cholesterol transporter 1): biochemical pActivity 6.55
- RAB9A (RAB9A, member RAS oncogene family): biochemical pActivity 6.5
- RORC (RAR related orphan receptor C): biochemical pActivity 4.72
- SMN1 (survival of motor neuron 1, telomeric): biochemical pActivity 5.9
- TDP1 (tyrosyl-DNA phosphodiesterase 1): biochemical pActivity 4.3
- TP53 (tumor protein p53): biochemical pActivity 4.85

Compound: MLS000100781
